Relations of Homo sapiens GTF2IRD1P1 in curated interaction databases, through Pathway Commons

GTF2IRD1P1 interacts with RIGI (BioGRID) [PMID 32513696]; TRIM25 (BioGRID) [PMID 29117863].